granulocyte colony-stimulating factor binding
Mus musculus, Gene Ontology annotations

Binding to granulocyte colony-stimulating factor, G-CSF.

Identifier: GO:0051916
Synonyms: G-CSF binding; granulocyte colony stimulating factor binding
Parent terms: is a cytokine binding
Aspect: molecular function
Evidence codes: IDA direct assay; IPI physical interaction

Genes annotated directly (2):
- Csf2ra (colony stimulating factor 2 receptor, alpha, low-affinity (granulocyte-macrophage)): enables, IDA PMID:17694571
- Csf3r (colony stimulating factor 3 receptor): enables, IPI with Csf3r (has input Csf3r) PMID:2158861
